Organism: Homo sapiens
Source: Harmonizome dataset HMDB Metabolites of Enzymes
Set type: metabolite
Association: protein-metabolite associations by manual literature curation
Measurement: association by literature curation

Genes (34):
- APOA4 (apolipoprotein A4)
- DGAT1 (diacylglycerol O-acyltransferase 1)
- LIPA (lipase A, lysosomal acid type)
- DGAT2 (diacylglycerol O-acyltransferase 2)
- LIPG (lipase G, endothelial type)
- SLC27A1 (solute carrier family 27 member 1)
- MOGAT3 (monoacylglycerol O-acyltransferase 3)
- PNLIPRP2 (pancreatic lipase related protein 2 (gene/pseudogene))
- LIPF (lipase F, gastric type)
- PNPLA3 (patatin like domain 3, 1-acylglycerol-3-phosphate O-acyltransferase)
- P4HB (prolyl 4-hydroxylase subunit beta)
- APOE (apolipoprotein E)
- MGLL (monoglyceride lipase)
- PNPLA4 (patatin like domain 4, phospholipase and triacylglycerol lipase)
- LPL (lipoprotein lipase)
- LIPE (lipase E, hormone sensitive type)
- LIPC (lipase C, hepatic type)
- APOA5 (apolipoprotein A5)
- CPT1B (carnitine palmitoyltransferase 1B)
- CD36 (CD36 molecule (CD36 blood group))
- CPT1A (carnitine palmitoyltransferase 1A)
- APOA1 (apolipoprotein A1)
- PNLIPRP1 (pancreatic lipase related protein 1)
- CEL (carboxyl ester lipase)
- MOGAT1 (monoacylglycerol O-acyltransferase 1)
- CPT2 (carnitine palmitoyltransferase 2)
- APOB (apolipoprotein B)
- PNLIP (pancreatic lipase)
- MTTP (microsomal triglyceride transfer protein)
- CES1 (carboxylesterase 1)
- APOC3 (apolipoprotein C3)
- MOGAT2 (monoacylglycerol O-acyltransferase 2)
- CETP (cholesteryl ester transfer protein)
- PLB1 (phospholipase B1)

Gene list: TG(22:2(13Z,16Z)/18:1(11Z)/18:4(6Z,9Z,12Z,15Z))
Link: http://www.hmdb.ca/metabolites/HMDB54435
